GO term: cAMP catabolic process
Species: Aspergillus nidulans FGSC A4
Database: Gene Ontology annotations
Description: The chemical reactions and pathways resulting in the breakdown of the nucleotide cAMP (cyclic AMP, adenosine 3',5'-cyclophosphate).
Identifier: GO:0006198
Synonyms: 3',5' cAMP catabolic process; 3',5' cAMP catabolism; 3',5'-cAMP catabolic process; 3',5'-cAMP catabolism; adenosine 3',5'-cyclophosphate catabolic process; adenosine 3',5'-cyclophosphate catabolism
Parent terms: is a purine ribonucleotide catabolic process; is a cyclic nucleotide catabolic process; is a cAMP metabolic process
Aspect: biological process
Evidence codes: IEA electronic annotation

Genes annotated directly (1):
- pdeA (3',5'-cyclic-nucleotide phosphodiesterase PDE1): involved in, IEA
